Organism: Mus musculus
Source: Alliance of Genome Resources disease annotations
Evidence codes: TAS traceable author statement

Associated genes (1):
- Krt16 (keratin 16): implicated, TAS (Krt16<tm1(KOMP)Vlcg>) PMID:22336941

Further genes annotated to more specific terms (11):
- Gm5414 (predicted gene 5414)
- Aqp5 (aquaporin 5)
- Krt6b (keratin 6B)
- Jup (junction plakoglobin)
- Serpinb7 (serine (or cysteine) peptidase inhibitor, clade B, member 7)
- Krt6a (keratin 6A)
- Dsp (desmoplakin)
- Gm5478 (predicted pseudogene 5478)
- Krt1 (keratin 1)
- Kank2 (KN motif and ankyrin repeat domains 2)
- Trpv3 (transient receptor potential cation channel, subfamily V, member 3)

Disease: nonepidermolytic palmoplantar keratoderma
A palmoplantar keratosis characterized by a well-demarcated, symmetric keratoderma located in palms and located in soles.
Identifier: DOID:0050428
Synonyms: NEPPK; NONEPIDERMOLYTIC PALMOPLANTAR HYPERKERATOSIS; PPKNE; Thost-Unna Syndrome; Unna-Thost Syndrome
Parent terms: is a palmoplantar keratosis
Child terms with annotated genes: KRT1-related nonepidermolytic palmoplantar keratoderma (1); palmoplantar keratoderma and woolly hair (2); Nagashima-type palmoplantar keratosis (1); Naxos disease (2); Bothnian type palmoplantar keratoderma (1); focal nonepidermolytic palmoplantar keratoderma (2); focal or diffuse nonepidermolytic palmoplantar keratoderma (4)
